# positive regulation of CAMKK-AMPK signaling cascade

Organism: Mus musculus
Source: Gene Ontology annotations
Aspect: biological process
Evidence codes: IEA electronic annotation; IGI genetic interaction; IMP mutant phenotype; ISO sequence orthology; ISS sequence or structural similarity

Any process that activates or increases the frequency, rate or extent of CAMKK-AMPK signaling cascade.

Genes annotated directly (4):
- Pcp4 (Purkinje cell protein 4): involved in, ISS; ISO
- Sco1 (SCO1 cytochrome c oxidase assembly protein): acts upstream of or within, IMP PMID:36261001
- Trem2 (triggering receptor expressed on myeloid cells 2): involved in, IGI with UniProtKB:P05067, UniProtKB:P49768 (occurs in microglial cell) PMID:28802038
- Htt (huntingtin): involved in, IMP (has input Prkaa1; occurs in striatum) PMID:21768291; ISO; IEA

Identifier: GO:1905291
Synonyms: up regulation of CAMKK-AMPK signaling cascade; up-regulation of CAMKK-AMPK signaling cascade; upregulation of CAMKK-AMPK signaling cascade
Parent terms: is a positive regulation of calcium-mediated signaling; is a regulation of CAMKK-AMPK signaling cascade
Regulates: positively regulates CAMKK-AMPK signaling cascade
